Organism: Homo sapiens
Source: Enrichr library GO Biological Process 2026
Set type: genes annotated to a Gene Ontology biological process
Resource: http://www.geneontology.org/

Genes (166):
AANAT ABCC1 ACTB ADRB2 AFG3L2 AGER AHR AKAP6 AKAP7 AKAP9 AKT1 APP AQP1 AQP8 AQP9 ARHGEF2 ATP1A3 ATP2B4 ATRX BLM BRCA1 CACNA1A CACNA2D1 CACNB1 CASP4
CASTOR1 CASTOR2 CAV1 CD36 CDH1 CDK5 CFTR CHMP5 CIB2 CPS1 CRHBP CRTC1 CRTC2 CRTC3 CTNNA1 CTNNB1 CYP11A1 CYP11B1 CYP11B2 DAXX DDI1 DDI2 DDX11 DEFB124 DIAPH1
DMTN EGR1 EP300 EPG5 EPHA4 FCGR2B FOLR1 FPR2 FYN GABRB1 GABRB2 GABRB3 GABRG2 GJA1 GOLPH3 GPER1 GRIN1 GRIN2A GRM5 GSK3B HCN1 HCN2 HCN3 HCN4 HRH1
HSF1 HSP90B1 HTR1B ICAM1 IGF1 IGF1R IGFBP5 INPP5K IRF5 ITGA4 JUP KCNE1 KCNQ1 KLHL22 LARP1 LARS1 LDOC1 LGMN LRP1 MAT2A MEF2C MTOR NGFR NOD1 NOD2
NSMCE3 NTRK1 P2RX3 P2RX4 P2RX7 P2RY1 P2RY11 P2RY12 P2RY2 P2RY4 P2RY6 PDE12 PDE2A PDE3A PDE4D PDXP PKD2 PRMT1 PRNP PSEN1 PTPN22 RAP1A RAP1B RAPGEF1 RAPGEF2
RAPGEF3 RELA RIOK3 RIPK2 ROCK2 RPTOR RRAGD RTF2 RYR3 SAMTOR SESN1 SESN2 SESN3 SHMT1 SLC26A3 SLC26A6 SLC5A5 SLIT2 SNX6 SOX9 SPIDR SRC SSH1 STAMBPL1 SYK
TAF1 TIMELESS TLR4 TLR6 TP53 TREM2 TRIM41 TRPV1 TYROBP UBR1 UBR2 VCAM1 VIM WT1 XBP1 ZFP36L1

Gene set: Cellular Response to Nitrogen Compound (GO:1901699)
